# GOBP_NEGATIVE_REGULATION_OF_PROTEIN_LOCALIZATION_TO_MEMBRANE

Organism: Homo sapiens
Source: MSigDB 2026.2.Hs, GO biological process

negative regulation of protein localization to membrane

Members (37):
- RSC1A1
- TGFB1 (transforming growth factor beta 1)
- LGALS13 (galectin 13)
- MRAP2 (melanocortin 2 receptor accessory protein 2)
- GRK2 (G protein-coupled receptor kinase 2)
- PKDCC (protein kinase domain containing, cytoplasmic)
- WNK4 (WNK lysine deficient protein kinase 4)
- LRRC15 (leucine rich repeat containing 15)
- PID1 (phosphotyrosine interaction domain containing 1)
- DAB2 (DAB adaptor protein 2)
- PICALM (phosphatidylinositol binding clathrin assembly protein)
- IFT27 (intraflagellar transport 27)
- CSK (C-terminal Src kinase)
- TMBIM1 (transmembrane BAX inhibitor motif containing 1)
- GBP1 (guanylate binding protein 1)
- ALDH7A1 (aldehyde dehydrogenase 7 family member A1)
- LYPLAL1 (lysophospholipase like 1)
- FZD9 (frizzled class receptor 9)
- MRAP (melanocortin 2 receptor accessory protein)
- TMEM59 (transmembrane protein 59)
- NUMB (NUMB endocytic adaptor protein)
- RHOQ (ras homolog family member Q)
- MEST (mesoderm specific transcript)
- ANXA13 (annexin A13)
- LYPLA1 (lysophospholipase 1)
- AP2M1 (adaptor related protein complex 2 subunit mu 1)
- CLTC (clathrin heavy chain)
- LZTFL1 (leucine zipper transcription factor like 1)
- WNK1 (WNK lysine deficient protein kinase 1)
- ABI3 (ABI family member 3)
- WNK3 (WNK lysine deficient protein kinase 3)
- PPFIA1 (PPFI scaffold protein A1)
- SFN (stratifin)
- PPP2R5A (protein phosphatase 2 regulatory subunit B'alpha)
- GRIPAP1 (GRIP1 associated protein 1)
- ARRB1 (arrestin beta 1)
- BCL2L1 (BCL2 like 1)

Exact source: GO:1905476
